microRNA set: INTU
Species: Homo sapiens
Database: miEAA, NPInter mature

microRNAs (34):
- hsa-miR-101-3p
- hsa-miR-1179
- hsa-miR-136-3p
- hsa-miR-138-2-3p
- hsa-miR-139-3p
- hsa-miR-145-3p
- hsa-miR-150-3p
- hsa-miR-186-3p
- hsa-miR-187-3p
- hsa-miR-212-3p
- hsa-miR-218-2-3p
- hsa-miR-27a-3p
- hsa-miR-27b-3p
- hsa-miR-3133
- hsa-miR-3155a
- hsa-miR-3173-3p
- hsa-miR-3188
- hsa-miR-323a-3p
- hsa-miR-33a-3p
- hsa-miR-409-3p
- hsa-miR-4259
- hsa-miR-432-3p
- hsa-miR-466
- hsa-miR-484
- hsa-miR-498-5p
- hsa-miR-500a-3p
- hsa-miR-544a
- hsa-miR-548n
- hsa-miR-576-3p
- hsa-miR-622
- hsa-miR-624-3p
- hsa-miR-633
- hsa-miR-659-3p
- hsa-miR-766-3p
